Organism: Danio rerio
Source: Alliance of Genome Resources disease annotations
Evidence codes: IEA electronic annotation

Associated genes (1):
- macf1a (microtubule actin crosslinking factor 1a): implicated via orthology, IEA based on MACF1 (Hsa)

Disease: lissencephaly 9 with complex brainstem malformation
A lissencephaly characterized by global developmental delay, impaired intellectual development with poor or absent speech, pachygyria, lissencephaly, and malformation of the brainstem that has material basis in heterozygous mutation in the MACF1 gene on chromosome 1p34.3.
Identifier: DOID:0112228
Synonyms: LIS9; lissencephaly 9; lissencephaly with brainstem hypoplasia; lissencephaly with decussation defect; posterior-predominant lissencephaly-broad flat pons and medulla-midline crossing defects syndrome; spectraplakinopathy type I
Parent terms: is a lissencephaly; is a autosomal dominant disease
